Gene list: NCIH2073
Species: Homo sapiens
Database: Harmonizome dataset CCLE Cell Line Gene CNV Profiles
Description: disease: adenocarcinoma; non-small cell lung cancer (Cell Line Ontology, CLO_0008045)
Set type: cell line
Association: gene-cell line associations by copy number variation of gene across cell lines
Measurement: copy number variation by microarray

High copy number (871):
ADAMTS3, FOXD4L5, FOXD4L3, ZNG1E, LOC100130880, CREB3L2, PTN, DGKI, LOC100507377, UBQLN1, IDNK, KICS2, LOC100287704, ZNF733P, ITPRIPL2, COQ7, TMC7, AKR1D1, KRT71, KRT74, KRT72, KRT6A, KRT5, KRT6B, KRT6C,
NSDHL, PNMA5, C12orf56, HELB, XPOT, ZFP92, BGN, CETN2, LINC02902, LINC00525, ATP11C, MIR505, LINC00632, SOX3, CXorf66, CDR1, MIR320D2, RMI1, MIR7-1, QNG1, HNRNPK, GKAP1, PKD1L1-AS1, DAPK1, GLIPR1L1,
GLIPR1L2, CAPS2, KCNC2, KRR1, GLIPR1, RBL1, CDC14C, TREX2, RXYLT1, SLC28A3, FRMD3, HUS1, SUN3, C7orf57, LINC02389, IRAK3, GNS, TBC1D30, MIR548C, ZNF185, TBK1, MSRB3, ATP2B3, ZNF275, LLPH,
DUSP9, MIR548Z, MAGEA1, PNMA3, HAUS7, CCNQ, UPP1, PKD1L1, TNS3, FAM135B, MCF2, RUFY1, HNRNPH1, WIF1, LEMD3, SRGAP1, MIR3654, PTP4A3, MROH5, CHRAC1, KNOP1, VPS35L, CCP110, LINC01300, GPR20,
RASSF3, GPRC5B, DENND3, AGO2, FIP1L1, PDZD4, SSR4, TMBIM4, L1CAM, BCAP31, PNCK, SLC6A8, ABCD1, PLXNB3, SRPK3, IDH3G, MIR514A1, JRK, LYPD2, THEM6, SLURP1, ARC, CYP11B1, GML, LOC100288181,
LY6K, PSCA, ADGRB1, CYP11B2, LY6E-DT, GC, GSTZ1, NOXRED1, TMED8, VIPAS39, ISM2, AHSA1, LNX1-AS1, SAMD15, NGB, POMT2, MIR1260A, LINC00051, TMEM63C, MIR4472-1, IFNG, TSNARE1, GDE1, TMC5, KCNK9,
TRAPPC9, FERD3L, TWIST1, IQCK, KIF27, SLC45A4, TRHDE, MIR508, MIR514B, MIR507, MIR506, MIR510, MIR509-2, MIR509-1, MIR509-3, CAND1, DYRK2, HMGA2, HCFC1, RENBP, AVPR2, IRAK1, MIR718, NAA10, RPSAP52,
MIR3202-1, TMEM187, MIR3202-2, EMD, MECP2, ABCA13, NPFFR2, SPTLC2, ITGB8, TMEM196, DOCK10, MACC1-AS1, MACC1, CLEC19A, SYT17, FLNA, ARHGAP4, OPN1MW2, SLC10A3, OPN1LW, OPN1MW, TAFAZZIN, DNASE1L1, TKTL1, RPL10,
TEX28, SNORA70, RNU6-35P, COL22A1, LNX1-AS2, LNX1, MIR3146, POLR1F, KIT, GPR139, DPY19L2, LAGE3, ATP6AP1, FAM50A, UBL4A, GDI1, PLXNA3, IL26, IL22, GRIP1, SAXO6, CFAP418-AS1, FGF1, RPL21P44, CHIC2,
GSX2, HDAC9, WDSUB1, AKR7A2, POLR2B, IGFBP7, NOA1, SNORA70G, RAP1B, SLC66A1, ERMN, ACVR1C, EMC1, LOC100506730, MRTO4, AKR7A3, IGFBP7-AS1, ARL6IP1, MIR4695, ALDH4A1, TAS1R2, PDGFRA, RPS15A, LOC100507250, EXOC1,
PAX7, BAZ2B, CEP135, UBR4, LINC00207, RTL6, SHISAL1, SMG1, GALNT5, CYTIP, ACVR1, FCGR1CP, AKR7L, PNPLA3, PNPLA5, RABL2B, SAMM50, TANC1, EFCAB6-AS1, MPPED1, MCAT, BIK, CPSF6, LYZ, YEATS4,
MIR1279, NUP107, LOC644145, NUP50-DT, CAPZB, MTM1, LINC00229, TTLL1, BEST3, MIR514A3, MIR514A2, EFCAB6, PARVG, TTLL12, MIR4468, TSPO, LRRC10, MIR3913-1, CCT2, MIR3913-2, FRS2, CCDC148-AS1, SULT4A1, DAPL1, PDCL2,
NMU, PACSIN2, KIAA0930, MIR1249, NUP50, MTMR1, ACR, RAB3IP, UPP2, PARVB, CLPS, DCTN2, LINC00898, TRIM24, CCDC148, SLC35E3, RPL23AP82, TSPAN8, PPP6R2, IFFO2, ATP5MGL, ARFGAP3, ARSA, PKP4, SRD5A3-AS1,
PHF21B, TMEM165, CLOCK, MIOX, LMF2, ADM2, NCAPH2, CD99L2, HMGB3, SBF1, SHANK3, SCUBE1, PTK2, UPK3A, CPT1B, CHKB-CPT1B, SIRAL2, RNU12, CYB5R3, CDPF1, CASP4, DENND6B, CARD16, CASP1, NFAM1,
SCO2, PLXNB2, HDAC10, MAPK11, MAPK12, MIR4762, A4GALT, RIBC2, SMC1B, FBLN1, TYMP, MIR4330, POLDIP3, SRD5A3, MIR3201, LOC284933, CHKB-DT, CHKB, SYCE3, KLHDC7B, PTPRB, MAPK8IP2, WNT7B, CLPSL1, KCNMB4,
PRR34-AS1, PRR34, GTSE1-DT, PKDREJ, TTC38, CELSR1, LOC730668, CASP12, GTSE1, TRMU, CASP5, PTPRR, MIR3619, OGFRP1, ATXN10, TCF20, MIR105-1, MIR105-2, MIR767, MAGEA5P, GABRE, MAGEA4, MIR452, CNGA2, FATE1,
PRRG3, GPR50, VMA21, ATP5MC2, CALCOCO1, ZNF740, ESPL1, GRAMD4, SLC61A1, DHRS4L2, LINC00899, MYG1, PFDN5, KIF5A, CNOT2, MIR4763, MIRLET7B, MDM2, CPM, TUBGCP6, MIRLET7A3, AP1G2, JPH4, DHRS4-AS1, DHRS2,
MAGEA6, CSAG1, MAGEA3, MAGEA12, LOC100533997, MAGEA10, PASD1, NFE2, HNRNPA1, LINC02381, MIR3198-2, CBX5, SMUG1, ATF7, LOC100652999, HOXC9, MIR196A2, HOXC6, HOXC8, LOC100240735, LOC100240734, HOTAIR, HOXC13, HOXC11, HOXC13-AS,
HOXC10, HOXC12, CERK, CSAD, ITGB7, NRL, CPNE6, CARMIL3, PSME1, PSME2, DCAF11, FITM1, EMC9, PCK2, DHRS4L1, CTSL3P, NPFF, CTSL, PPARA, LYNX1, RARG, LY6D, AAAS, CYP2D7, CYP2D6,
NDUFA6-DT, PIP4K2C, SELENOO, MIRLET7BHG, IGFBP6, RNF31, IRF9, MDP1, TSSK4, CHMP4A, IPO4, TM9SF1, REC8, KDR, GMPR2, NEDD8, TINF2, NEDD8-MDP1, TGM1, ZFHX2, THTPA, SP7, TAFA5, CEBPE, C14orf119,
UBE2V2, GABRQ, HOXC5, HOXC4, FLJ12825, MIR615, TBC1D22A, CTSLP8, LOC392364, SPATA31E1, DHRS4, CMA1, LINC01501, DIRAS2, CLXN, CEBPD, ASIC1, SMARCD1, TRABD, PANX2, MCM4, RSBN1, HIPK1, AP4B1-AS1, OLFML3,
PTPN22, AP4B1, BCL2L15, DCLRE1B, SPIN1, DTX3, ARHGEF25, SLC26A10P, B4GALNT1, OS9, LOC643733, MIR208B, SOAT2, S1PR3, MIR4290, MIR4289, LOC286238, NXNL2, CBLN3, KHNYN, SDR39U1, NFATC4, RIPK3, LOC286370, NYNRIN,
RRP7BP, LTB4R2, RABGGTA, LTB4R, ADCY4, CIDEB, NOP9, DHRS1, DAD1, SLC7A8, REM2, CDH24, AJUBA, HAUS4, RBM23, C14orf93, PRMT5, MIR4707, ACIN1, PSMB5, PSMB11, GABRA3, SPATA31C2, MIR3153, SECISBP2,
CKS2, LOC283335, CDK20, SHC3, ABHD4, CTSG, GZMH, SLC7A7, LRP10, GZMB, OXA1L, TNS2, AGAP2-AS1, AGAP2, AMHR2, TARBP2, PRR13, PCBP2, MAP3K12, NGDN, MMP14, LINC00293, LOC645166, MRPL52, IARS1,
NFIL3, MIR3910-2, MIR3910-1, LINC00475, LOC100128076, CIMAP1B, SPTLC1, TMSB15B, UNQ6494, MIR208A, SP1, LOC100129316, SNORA84, MIR3651, OR10G3, AUH, SALL2, ARHGAP8, OR10G2, PPDPFL, NOL8, PRKDC, LOC100287846, HTR1F, SEMA4D,
OMD, GADD45G, PABPN1, BCL2L2, BCL2L2-PABPN1, PPP1R3E, SLC22A17, MYH6, IL25, CMTM5, EFS, EIF4B, METTL3, ATP23, MOV10L1, RPGRIP1, TOX4, RAB2B, SNORD8, SNORD9, SUPT16H, CHD8, MYH7, OR4E2, MLC1,
MIR4670, STXBP6, CLIC5, ZKSCAN2, HOMEZ, LOC100506844, SNAI2, LOC100128361, BICD2, ANKRD19P, IPPK, ZNF654, C3orf38, ROR2, LINC00641, SDR9C7, RDH16, SGMS1, LOC554206, ASPN, LCMT1-AS2, AQP8, LCMT1, NACA, HSD17B6,
PIM3, CRELD2, CHMP2B, POU1F1, MIR4795, OGN, RC3H1, IL17REL, GPR52, SPRYD3, OR4K13, OR5AU1, HNRNPC, STAT6, CGGBP1, LOC100190986, NPIPB3, ARHGAP17, SLC7A5P2, SMG1P3, PRIM1, TMEM253, ZNF219, SERPINC1, COXFA4L2,
SHMT2, CHP2, ERN2, PLK1, UBFD1, NDUFAB1, DCTN5, PALB2, ENTPD5, ZNF410, POU6F2-AS1, FAM161B, LOC646999, YAE1, RALA, ECM2, OR6S1, RNASE1, ACKR5, ZBTB39, TAC3, MYO1A, NAB2, RBBP6, LINC00265,
SLC25A21, R3HDM2, TNRC6A, SLC5A11, STAC3, MIR1228, SNORD79, SNORD74, SNORD76, SNORD75, SNORD78, SNORD77, SNORD80, GAS5, SNORD81, GAS5-AS1, ZBTB37, SNORD47, SNORD44, RNASE7, ARHGEF40, RNASE8, NDRG2, TPPP2, RNASE13,
NXPH4, EARS2, GGA2, USP31, HS3ST2, TNFSF4, CHCHD7, TNFSF18, LOC100506023, MIR4535, OR4K17, PTGR2, CACNG3, MIR4505, OR4K14, ALDH6A1, BBOF1, SLC39A2, METTL17, RNASE2, LOC388692, LINC00968, PENK, ANG, SCNN1B,
ISCA2, NPC2, MIR4709, OR4L1, SYNDIG1L, POTEF, ABCD4, RNASE6, NEMP1, EDDM3B, LRP1, MOS, EDDM3A, BPNT2, ATP6V1H, MIR214, DNM3OS, MIR3120, MIR199A2, VRTN, SUCO, COG7, MIR26A2, CTDSP2, SCNN1G,
SOX17, VSX2, CENPL, PRDX6, SLC9C2, GTF3C1, LOC100507651, FASLG, LINC00588, LOC286177, RP1, PROX2, DLST, RPS6KL1, PNMA1, OR4N5, PCMTD1, AP5M1, PARP2, RPPH1, RNASE9, RNASE12, RNASE11, OR4K15, IL21R-AS1,
LINC01310, IL4R, OR11G2, MIR3667HG, TLE1, TCEA1, RPS20, SNORD54, RGS20, MRPL15, DDHD1, PIGC, C1orf105, DARS2, RIOX1, FCF1, AREL1, MIS18BP1, CYP27B1, TSFM, METTL1, EEF1AKMT3, AVIL, LOC730159, SLC10A1,
KLHL20, ZP2, LDAF1, SDR16C5, ACOT6, PTGER2, LINC00520, RPL13AP3, TBPL2, ATG14, HS3ST4, FERMT2, YLPM1, GNPNAT1, ERO1A, STYX, PSMC6, CCDC177, NPBWR1, PNP, RNASE10

Low copy number (1446):
CLECL1, AFF1, CD69, PARP11, KMT2C, PRMT8, CRACR2A, OTOS, AGBL2, FNBP4, NUP160, OR4X1, OR4X2, OR4S1, OR4C3, OR4B1, OR4A47, OR4C45, ANOS1, MAJIN, GPHA2, NAALADL1, SNX15, ARL2-SNX15, SAC3D1,
ARL2, BATF2, TM7SF2, ZNHIT2, CDCA5, VPS51, ZFPL1, TRIM49B, TRIM51G, NDUFS7, LRRC1, MTCH2, PTPMT1, KBTBD4, FAM180B, NDUFS3, C1QTNF4, EPHA5, SLC12A8, NAA11, GK2, PRDM8, MACROD1, WDFY3-AS2, LRP4-AS1,
SNORD67, MIR5582, CSTPP1, MIR4451, SCGB1D1, SCGB1D2, SCGB2A1, AHNAK, SCGB1A1, EEF1G, TUT1, SCGB1D4, FTH1, FADS3, FADS2, MIR1908, BEST1, RAB3IL1, TMEM258, FEN1, MIR611, FADS1, PAQR3, BMP2K, CCDC86,
PTGDR2, MS4A10, MIR4300, OR5AK2, OR5AK4P, CXCL1, PF4, CXCL3, CXCL5, CXCL6, PPBP, PPBPP2, CXCL8, ALB, LOC728040, FGF5, DAGLA, PPP2R5B, MRPL49, SYVN1, FAU, COX18, CAPN1, CDC42BPG, CATSPERH,
EHD1, PPFIA2, RAPSN, PSMC3, CELF1, SLC39A13, HERC1, LOC441025, DCK, PLEKHG6, TNFRSF1A, SCNN1A, GRSF1, SLC22A20P, MOB1B, OR4C13, OR4C12, MRPL1, DPP6, MYBPC3, NR1H3, ACP2, MADD, CCNG2, SOWAHB,
PCAT4, LINC00989, BMP3, COQ2, HPSE, RASGEF1B, ENOPH1, HNRNPDL, TMEM150C, LINC00575, OR4A5, WDFY3, FREY1, MAPK8IP1, SLC35C1, CRY2, DDB2, PACSIN3, ARFGAP2, PEX16, LARGE2, LINC02716, LOC100507384, CKAP5, ZNF408,
TRIM64C, ANTXR2, ANXA3, NHEG1, SLC15A3, TMEM109, TMEM132A, PRPF19, ZP1, MS4A6E, MS4A8, MS4A15, MS4A7, MS4A5, MS4A13, LINC00301, LRRC55, APLNR, ASRGL1, CREB3L1, CHRM4, DGKZ, MIR4688, MDK, MIR3160-1,
MIR3160-2, ATG13, ARHGAP1, OR8H2, OR8I2, OR8J3, OR8K5, OR8H3, OR5AS1, OR5F1, OR7E5P, OR5L2, OR10AG1, OR5D18, TRIM51, OR5D16, OR5M1, OR5AP2, OR5AR1, OR9G1, OR9G9, OR9G4, PF4V1, CXCL2, LRP4,
CIBAR2, AFP, TMEM138, CYB561A3, VWCE, TKFC, TMEM216, DDB1, CPSF7, NRXN2, SYT7, RASGRP2, LRRC10B, MIR4488, SLC22A12, SLC22A11, RPLP0P2, MYRF-AS1, MYRF, MAP4K2, MEN1, EPGN, ODAPH, RCHY1, THAP6,
CDKL2, HARBI1, CCNI, SEPTIN11, LTBR, ART3, STBD1, NUP54, CXCL9, CXCL11, CXCL10, SCARB2, PPEF2, SDAD1, NAAA, MIR4450, USO1, MIR192, MIR194-2, MIR1237, RPS6KA4, BAD, GPR137, TRMT112, PPP1R14B,
KCNK4, CATSPERZ, CCDC88B, PRDX5, ESRRA, SMIM9, MTCP1, CMC4, FUNDC2, BRCC3, SNORA56, CTAG2, OR4C46, PTPN13, CNOT6L, PLCB1, AR, SYT13, TP53I11, CLCA4, GPC6, MS4A14, HELQ, MRPS18C, GPAT3,
ABRAXAS1, PRKG2, PLAC8, THAP9-AS1, THAP9, MIR575, F2, PDE4D, LINC01094, SAXO4, ANKRD49, MRE11, PIWIL4, MTA2, EML3, AFM, KDM4D, CWC15, KDM4E, SRSF8, MS4A12, SSRP1, CNOT12, PRG2, PRG3,
P2RX3, OR5D13, OR5D14, OR5L1, DERA, OR5J2, OR5I1, OR5W2, OR5M10, OR5M11, OR5T2, FOLH1, OR5T3, CD5, PCCA, LOC400548, OR8U3, OR8J1, OR8U1, OR8H1, OR8K3, OR5M8, OR5M9, OR5M3, OR5T1,
OR8K1, OOSP2, MS4A3, MS4A6A, SF1, PYGM, CLEC1A, CLEC9A, CLEC7A, CLEC2A, CLEC2B, CLEC12B, CLEC12A, KLRF2, KLRF1, AREG, AMBRA1, G3BP2, SLC4A4, KLRC4, MAGOHB, KLRD1, GABARAPL1, TAS2R50, PRH1,
TAS2R13, PRR4, TAS2R10, TAS2R8, TAS2R9, TAS2R7, KLRA1P, KLRK1, PRH2, TAS2R14, KLRC4-KLRK1, STRAP, KLRC3, STYK1, ITGBL1, MIR605, SLC43A1, TIMM10, LOC646813, FKBP2, TRPT1, NUDT22, VEGFB, DNAJC4, FERMT3,
RERGL, MIR3974, PLCB3, DKC1, SNORA36A, MIR664B, IKBKG, G6PD, FAM3A, NLGN4X, LOC221122, OR4C16, OR4C15, COPS4, SEC31A, KCNA1, KCNA5, CHST1, EREG, C11orf97, AMOTL1, SLC43A3, TTC36, TMEM25, EPS8,
OR4A16, OR4A15, LOC100506746, C4orf36, SKP1P2, SMCO3, SLC10A6, H2AJ, H4C16, WBP11, ERP27, SCGB2A2, MS4A4A, VPS37C, ATRNL1, SDHAF2, RASSF6, MS4A2, MRPL16, MIR3162, OR4D11, OSBP, OR4D9, TCN1, CD6,
STIP1, GLYATL1, GLYATL2, GLYAT, ANKRD17, NLRX1, ABCG4, NHERF4, MPZL2, HINFP, CD3E, CD3D, UBE4A, CD3G, ATP5MG, LOC100131626, CLEC1B, OR10V1, PATL1, BTC, TIGAR, MLIP-IT1, ATG2A, RTN4RL2, ZDHHC5,
CLP1, MIR130A, SMTNL1, SERPING1, YPEL4, TMX2, SELENOH, MED19, BTBD18, CXCL13, CTNND1, TRIM51HP, FAM47E-STBD1, MPP1, MSL3B, SPP2, LOC100286922, HJURP, ARL4C, FGF23, FERRY3, RAD51AP1, KCNA6, GALNT8, NDUFA9,
DYRK4, FGF6, TRRAP, MS4A1, RB1, INCENP, TAS2R42, CD9, TAS2R30, CSTF2T, IFT46, ART4, C12orf60, ARHGDIB, GUCY2C, RNF24, OTUB1, CNTF, ZFP91, ZFP91-CNTF, CBLIF, OR4D10, BACE1-AS, BACE1, FXYD6,
SPDYC, MPZL3, DRC12, CEP164, SCN4B, RNF214, PARM1, MPEG1, DTX4, SCN2B, FAM111B, FAM111A, IL10RA, OR10V2P, STX3, MIR100, MIRLET7A2, KLRC1, TAS2R20, YBX3, THY1, C1QTNF5, RNF26, MFRP, USP2-AS1,
USP2, MCAM, PCSK7, TAGLN, LOC100652768, SHROOM3, UBE2L6, TMX2-CTNND1, GAB3, PRDM11, TAS2R31, UGT1A1, LIN54, DNAJB3P, AKAP3, SIDT2, SESN3, PHF21A, FUT4, NFIC, PRB3, PRB4, MIR4493, BSX, LOC341056,
HSPA8, CRTAM, CLMP, RERG, MGP, MGST1, LMO3, PDE6H, PLBD1, OR1S1, OR1S2, OR9Q2, OR10Q1, OR10W1, OR9I1, LPXN, OR6Q1, OR5B21, ATF7IP, OR5B3, OR5B2, OR5B12, OR5B17, USP40, OR5A2,
OR5AN1, OR5A1, NICOL1, ASPNAT, LOC283194, FXYD2, FXYD6-FXYD2, OR8U8, SLC75A1, SH3BP2, LOC100129917, MTHFD2L, CRIPAK, TACC3, TMEM129, SLBP, FAM53A, RNF212, TMED11P, CBL, APOA4, BLID, MIR125B1, MXD4, HAUS3,
MIR4800, OLR1, HTT-AS, LRPAP1, HGFAC, PTPRO, F8, FAM47E, TSPAN18, LOC100133461, TLCD5, NTF3, LINC01252, TMEM52B, SLCO1C1, TRIM29, OAF, ADRA2C, LOC649133, OR4D6, ENDOD1, POU2F3, JHY, OR8D4, OR6X1,
OR4D5, OR6T1, OR10S1, TMEM225, VWA5A, KMT2A, OR8G2P, OR6M1, LOC100506314, LOC729737, MIR943, DGKD, MANSC1, LOH12CR2, UGT1A8, UGT1A9, UGT1A4, UGT1A5, UGT1A6, UGT1A7, UGT1A3, UGT1A10, TBCEL, PGA5, APOA5,
JAML, ZPR1, ATP5ME, MYL5, SLC49A3, NOP14-AS1, NOP14, PCGF3, LINC01559, GRK4, LOC100130872, SPON2, SIK3-IT1, APOC3, POLN, VWF, OR10G4, OR10G9, LINC00955, DOK7, RGS12, PRKG1, RBM17, HNRNPD, PAFAH1B2,
MIR614, GPRC5D, MIR100HG, OR8B2, OR8B3, OR8B8, OR8D2, OR8B4, OR8G5, OR8G1, OR8D1, FYRD1, PANX3, SIAE, OR8B12, OR8A1, LYAR, OTOP1, TMEM128, ZBTB49, LETM1, HEPN1, HEPACAM, ABCA11P, SC5D,
ZNF202, SPA17, ESAM, NRGN, VSIG2, OR10G7, OR10G8, ZNF876P, ZNF141, NELFA, SCARNA22, OR9Q1, EMP1, CAPZA3, PLCZ1, RNU6-78P, BUD13, SLCO1B7, ADD1, TNIP2, MAEA, LRP6, HSPH1, UVSSA, N4BP2L1,
PKD1P1, TAS2R46, ZAR1L, SHISA2, ACKR3, COPS8, APOA1, STARD13-AS, TECTA, PTPRJ, RCBTB2, MICOS10P1, N4BP2L2-IT2, GPR12, ROBO4, RPL13AP20, DDX47, NECTIN1, MSX1, SLCO1B3, CCDC15, GBX2, ZNF721, ASB18, ELMO1,
CCNA1, SERTM1, RFXAP, POLR1D, EXOSC8, MSANTD2, ALG5, ZNF732, PLEKHA5, ANO2, MAB21L1, FAM193A, DUSP16, FAM234B, RFC3, FGFR3, MEDAG, MED13, PDE6B, MTIF3, RASL11A, SNORD102, SNORA27, RPL21, GTF3A,
PIGG, CTBP1-DT, LOC100506393, ANKK1, NCAM1-AS1, RNF4, TMPRSS5, TMEM218, RNF6, MIR4301, DRC11, LINC00423, LOC441601, CLDN25, MSANTD1, TPTE2P6, N4BP2L2, LINC00900, ROBO3, NSD2, CPAP, MTMR6, CYTL1, MIR613, CDKN1B,
NUP58, RNF17, PABPC3, NSG1, FEZ1, CREBL2, GPR19, STX18, GSX1, CCDC169, AMER2, PDHA1, TAS2R19, MIR23C, MAP7D2, FGFRL1, IDUA, SLC26A1, EIF1AX, RPS6KA3, SCARNA9L, USPL1, MIR4693, PHKA2-AS1, PHKA2,
GSG1, TMPRSS13, HMGB1, FANCB, MOSPD2, USP12, TEX26-AS1, NXPE2, TTC12, LINC00398, CFAP99, GAK, CDK8, HYLS1, PUS3, PATE4, STT3A, ACRV1, PATE1, PATE2, CHEK1, PATE3, FAM9C, KL, GRAMD1B,
ZW10, URAD, CDX2, HTR3A, MIR3167, KIRREL3-AS3, USP28, TRIM48, HTT, PDX1, PDE3A, C1QTNF9, LINC01107, FAM86EP, PRLH, RAB17, APOLD1, TCAF1, POSTN, SOHLH2, CADM1, SPART-AS1, CSNK1A1L, RXFP2, SPART,
SUPT20H, AEBP2, LOC729609, PCOTH, C1QTNF9B, LOC154761, SLC46A3, TXLNG, RBBP7, POMP, SCML1, BEND2, RS1, CDKL5, LINC00547, CNKSR2, PHEX-AS1, KLHL34, YY2, MBTPS2, SMPX, CBLL2, PIK3C2G, HTR3B, SIK3,
ATXN3L, GS1-600G8.3, MICU2, SPATA13-AS1, LINC01203, GEMIN8, REXO2, RPUSD4, SIRAL1, SRPRA, FOXRED1, ASB1, UFM1, ZDHHC20, SKA3, MRPL57, SAP18, DDX25, NHLRC3, MIR4305, RBM44, LINC00332, LINC00548, NXPE4, EI24,
TLR7, TMSB4X, GSEC, LINC00366, PAN3-AS1, MTUS2-AS1, TRPM8, VCF2, PAGE2, PAGE5, USP51, MAGEH1, MIR4536-1, PAGE3, FLJ43879, ESPNL, SCLY, LOC151174, LOC643387, PER2, HES6, IFT54, KBTBD7, MIR320D1, KBTBD6,
LINC00297, LINC00426, MIR2276, PROSER1, LINC00544, STOML3, LINC00327, PRB1, UBL3, BCL2L14, CCDC169-SOHLH2, WASF3, BCLAF3, CA5B, INE2, ZRSR2, S100G, MIR548AX, TMPRSS4, SMS, RNU6-76P, PHEX, PRDX4, CXorf58, ZFX-AS1,
SUPT20HL2, SUPT20HL1, ZFX, EIF2S3, SAT1, COL6A3, BASP1P1, IL17D, ADAMTS15, EEF1AKMT1, SCARNA23, ARX, TRAPPC2, RAB9A, EGFL6, ZBTB44, NNMT, ST14, SPI1, HCCS, MSL3, SLCO1B1, TIRAP, ST3GAL4, NFRKB,
APLP2, TMEM45B, PRDM10-DT, KIRREL3-AS2, PRDM10, SCD5, MIPEP, CDON, ZFYVE28, DCPS, MIR621, MRPS31, RNPEPL1, PP14571, MIR149, ATP12A, ALAS2, PAGE2B, MIR4441, OR7E37P, PDS5B, KLHL30, MIR2467, ILKAP, NAA16,
MTRF1, SUGT1P3, WBP4, SENCR, KCNJ1, HTR7P1, SMAD9, ARHGEF12, LINC00462, BMX, CA5BP1, AP1S2, SYAP1, MIR4269, MIR4768, PPEF1, RAI2, SCML2, CPLX1, TPTE2, DDX53, KLHL15, APOO, PTCHD1, NXPE1,
FLI1, XPO4, TCEANC, OFD1, GLRA2, FRAS1, C11orf71, RBM7, AMELX, SMIM2-IT1, NOMO3, TWIST2, GJB6, GJB2, AGXT, MAB21L4, LOC200772, DUSP28, CAPN10, ATP5F1EP2, SACS, ZBTB16, KCTD4, NUFIP1, TRO,
PFKFB1, SNORA11, MTRNR2L10, B3GALT2, MIR5006, KCNJ5-AS1, RNU6-67P, COG6, PPP4R3C, ELF1, LINC00421, SLC37A2, LINC00330, TSC22D1-AS1, LOC150935, GTF2F2, CLTRN, ACE2, VWA8-AS1, GRPR, REPS2, MGC16025, NHS, AKAP11, MAGEB6,
STX18-AS1, MIR4499, SNX19, ASB11, BRCA2, PAN3, FAM216B, STK25, BOK, ZMYM5, TASL, NRAD1, KATNAL1, SNORA31, TPT1, DRD2, SLC25A30, COG3, LINC00424, ARHGAP32, SLC25A15, GPR35, GPC1, TMEM175, DGKQ,
PDCD1, RTP5, GPALPP1, GNL3L, ITIH6, MAGED2, APEX2, TPT1-AS1, FOXO1, KCNJ5, UBE2F, DCAF8L1, MAGEB10, ALG12, CCDC158, SERP2, TSC22D1, GJA3, CFAP299, PIGA, VEGFD, TNFSF11, CTPS2, VENTXP1, MAGEB18,
SPATA19, ADAMTS8, NCAM1, POLA1, SEPTIN2, NEU4, ATG4B, THAP4, HDLBP, ANO7, LINC00571, LACC1, FTHL17, GK, TAB3, RAMP1, BARX2, DNAJC15, SGCG, MTERF4, HEBP1, MIR4440, TSR2, FGD1, LINC00457,
RGCC, GRIN2B, UBE2F-SCLY, THYN1, ACAD8, JAM3, VPS26B, MAGEB2, MAGEB3, MAGEB1, MAGEB4, ZMYM2, OR6B2, OR6B3, PRR21, SIAH3, ANKRD20A9P, CCDC122, COPS9, PDGFD, GPM6B, GAL3ST2, D2HGDH, CBY2, SH3BP4,
SYNE1, PPP1R7, HNRNPA1L2, SUGT1, WNK3, B3GLCT, SORL1, FGF9, MPHOSPH8, NR0B1, GLB1L3, NCAPD3, UBASH3B, DCAF8L2, FLT3, SUCLA2, DLGAP2, NUDT15, MED4-AS1, MED4, DCLK1, B3GAT1, H2AP, VWA8, MIR4786,
LOC389906, IGSF9B, MIR4697, ACOT9, CRYL1, PDK3, LINC00563, ZC3H13, CPB2, CPB2-AS1, RUBCNL, IFT88, RNU6-52P, UTP14C, ALG11, MRPS31P5, NEK3, NEK5, CCDC70, ING5, DTYMK, TRPC4, CTBP1, DHRS12, MIR4703,
LATS2, FAM47B, DLEU7-AS1, AQP12B, AQP12A, RNASEH2B-AS1, DSCAML1, ERICH6B, MLPH, CNTNAP2, MIR759, CNMD, PCDH8, THSD1, TPTE2P5, FAM120C, NDUFA10, SMIM35, VPS36, CKAP2, BORCS5, LINC01546, MXRA5, SH3KBP1, DYNLT3,
XK, CYBB, ADGRG2, ITM2B, VCX3A, FAM9B, FAM9A, FLT1, WDFY2, MAGEB16, NDP, RNASEH2B, FARP2, PSPC1, TP53AIP1, ANKMY1, GLB1L2, TEX26, LINC00598, OLFM4, RIBC1, MIRLET7F2, MIR98, HSD17B10, HUWE1,
SMC1A, FAM47C, MAP3K15, RPGR, KIF1A, LINC00442, CTAGE10P, LCP1, MIR3613, KCNRG, MIR4770, TRIM13, MIR16-1, ASB9, LOC100288814, ATP7B, SPRYD7, FAM124A, SERPINE3, MIR5693, FAM47A, TMEM47, PPP1R2C, FRY, DYNC2H1,
MLNR, MID1IP1, LOC100128239, ETV6, ANKRD26P3, PRRG1, OTC, MIR502, MIR188, MIR501, MIR532, MIR362, MIR500A, MIR500B, MIR660, IP6K3, EBPL, ARL11, RNU6-66P, B3GAT1-DT, MIR15A, DLEU7, LHFPL6, SPATA13, LNX2,
PHF11, CFAP47, INTS6, MAOB, MAOA, PASK, NYX, MPC1L, MED14, ATP6AP2, CXorf38, CDADC1, SETDB2, LRRFIP1, LOC728323, ESD, KDM5C, BTBD9, KPNA3, ST13P4, DLEU2, DLEU1, TMEM272, RNU6-64P, DDX3X,
TLR8-AS1, TLR8, SORCS2, MIR1297, TUSC7, PRKX, IQSEC2, LANCL3, PAGE4, USP27X-DT, USP27X, PAGE1, GPR34, NBEA, PARP4, RB1-DT, GPR143, LINC01088, GPR82, LOC100132831, GPRC5A, TSPAN7, RBM10, NDUFB11, UBA1,
INE1, USP11, CDK16, TUBA3C, SSX5, HTR2A, CYSLTR2, FREM2, ZNF815P, VCX3B, FNDC3A, SNORA11C, ARAF, CFP, GRIK4, SLC38A5, SSX3, FTSJ1, EBP, PORCN, LRCH1, MIR5007, RCBTB1, CTR9, SLC15A5,
MIR548F5, USP9X, SLC7A1, SNED1, PHF8, LINC01545, RGN, ZNF157, TIMP1, MIR4769, JADE3, ZNF41, SYN1, ELK1, ZNF182, MIR221, MIR222, WDR13, TBC1D25, RBM3, CACNA1F
